HP_PNEUMOCYSTIS_JIROVECII_PNEUMONIA
Homo sapiens, MSigDB 2026.2.Hs, Human Phenotype Ontology

Pneumocystis jirovecii pneumonia. An opportunistic disease caused by invasion of unicellular fungus Pneumocystis jirovecii. Transmission of P. jirovecii cysts takes place through the airborne route, and usually, its presence in lungs is asymptomatic. However, people with impaired immunity, especially those with CD4+ T cell count below 200/microliter, are still at risk of the development of Pneumocystis pneumonia due to P. jirovecii invasion. Symptoms induced by this disease are not specific: progressive dyspnea, non-productive cough, low-grade fever, arterial partial pressure of oxygen below 65 mmHg, and chest radiographs demonstrating bilateral, interstitial shadowing. [PMID:26281787]

Exact source: HP:0020102

Members (12):
- C1QB (complement C1q B chain)
- CARD11 (caspase recruitment domain family member 11)
- CD40LG (CD40 ligand)
- IKBKG (inhibitor of nuclear factor kappa B kinase regulatory subunit gamma)
- IL21R (interleukin 21 receptor)
- IL2RG (interleukin 2 receptor subunit gamma)
- IRF4 (interferon regulatory factor 4)
- PDCD1 (programmed cell death 1)
- RAG1 (recombination activating 1)
- TLR8 (toll like receptor 8)
- ZAP70 (zeta chain of T cell receptor associated protein kinase 70)
- ZBTB24 (zinc finger and BTB domain containing 24)
